Structure: vestibuloauditory system (part 2 of 3)
Species: Xenopus laevis
Database: Alliance of Genome Resources curated wild-type expression
Description: The sensory system used for balance and hearing.
Identifier: XAO:0003195
Parent terms: is a sensory system

Genes expressed here, continued:
- tbc1d32.L: (NF stage 37 and 38, RNA in situ) PMID:37768732; (NF stage 27 to 28, RNA in situ) PMID:37768732; 2 more
- foxj1.L: (NF stage 12 to 35/36, RNA in situ) PMID:14986136
- srcap.L: (NF stage 28 to 35/36, RNA in situ) PMID:14729263; (NF stage 29 and 30, RNA in situ) PMID:14729263
- actc1.L: (NF stage 40, RNA in situ) PMID:20067786
- lrp6.L: (NF stage 28, RNA in situ) PMID:12204281
- epha4.S: (NF stage 33 and 34, RNA in situ) PMID:22691402
- rax.S: (NF stage 31, RNA in situ) PMID:18521943; (NF stage 27, RNA in situ) PMID:24454782
- twist1.S (twist family bHLH transcription factor 1 S homeolog): (NF stage 35 and 36, RNA in situ) PMID:19004858; (NF stage 35 and 36, RNA in situ) PMID:9727830; 1 more
- rbm24.L: (NF stage 28, RNA in situ) PMID:25217815; (NF stage 37 and 38, RNA in situ) PMID:25217815; 1 more
- mlec.S: (NF stage 32, RNA in situ) PMID:18524852
- prickle1.S: (NF stage 32, RNA in situ) PMID:12128221
- pcsk5.S: (NF stage 35 and 36, RNA in situ) PMID:15844195; (NF stage 28 to 29/30, RNA in situ) PMID:15844195
- fbxw7.L: (NF stage 29 and 30, RNA in situ) PMID:26327321
- shh.L: (NF stage 29 and 30, RNA in situ) PMID:22159581
- col2a1.S: (NF stage 46, RNA in situ) PMID:1918153
- cirbp.L: (NF stage 28, RNA in situ) PMID:18687117
- smarcal1.L: (NF stage 28 to 35/36, RNA in situ) PMID:14729263
- dlx1.L: (NF stage 35 and 36 to 37/38, RNA in situ) PMID:25446275
- klf5.L: (NF stage 33 and 34, RNA in situ) PMID:26198170
- setd1a.S: (NF stage 26 to 32, RNA in situ) PMID:28634230
- smarca5.L: (NF stage 33 and 34, RNA in situ) PMID:16169710; (NF stage 26 to 33/34, RNA in situ) PMID:16169710; 3 more
- neurod1.L: (NF stage 28, RNA in situ) PMID:18571637; (NF stage 28, RNA in situ) PMID:24219979; 1 more
- tsr2.L (TSR2, 20S rRNA accumulation, homolog L homeolog): (NF stage 29 and 30, RNA in situ) PMID:21896182
- dsel.L: (NF stage 29 and 30, RNA in situ) PMID:29370293
- otx2.L: (NF stage 28, RNA in situ) PMID:27940157; (NF stage 28 to 32, RNA in situ) PMID:31980437
- sema4b.S: (NF stage 25, RNA in situ) PMID:18985750; (NF stage 23 to 27, RNA in situ) PMID:18985750; 2 more
- spry2.L: (NF stage 35 and 36, RNA in situ) PMID:22988910
- nphs2.L: (NF stage 35 and 36, RNA in situ) PMID:20431116
- f2r.L: (NF stage 22 to 66, RNA in situ) PMID:14516676
- rai1.S: (NF stage 28, RNA in situ) PMID:24878353; (NF stage 23, RNA in situ) PMID:24878353; 1 more
- spred1.L: (tailbud stage, RNA in situ) PMID:15866160
- aldh1a3.L: (NF stage 33 and 34, RNA in situ) PMID:20969978; (NF stage 29 and 30, RNA in situ) PMID:20969978
- ran.S: (NF stage 29 and 30, RNA in situ) PMID:25946333
- trpc2.L: (NF stage 28, RNA in situ) PMID:18721802
- limk1.L: (NF stage 35 and 36, RNA in situ) PMID:19361494; (NF stage 29 and 30, RNA in situ) PMID:19361494
- myh9.L: (NF stage 28, RNA in situ) PMID:15977180
- pard6b.S: (NF stage 28, RNA in situ) PMID:10704862; (NF stage 13 to 21, RNA in situ) PMID:10704862
- tcf21.L: (NF stage 33 and 34, RNA in situ) PMID:15744669; (NF stage 28 to 29/30, RNA in situ) PMID:15744669
- sp8.L (Sp8 transcription factor L homeolog): (NF stage 29 and 30, RNA in situ) PMID:16278889; (NF stage 18 to 44, RNA in situ) PMID:16278889
- col18a1.L: (NF stage 29 and 30, RNA in situ) PMID:12175494; (NF stage 28 to 32, RNA in situ) PMID:12175494
- hes2.L (hes family bHLH transcription factor 2 L homeolog): (NF stage 28, RNA in situ) PMID:27576864; (NF stage 11 to 41, RNA in situ) PMID:17008450; 2 more
- sfxn1.L: (NF stage 28 to 37/38, RNA in situ) PMID:20737508
- htra1.L: (NF stage 26, RNA in situ) PMID:38634469
- nppa.L: (NF stage 32, RNA in situ) PMID:37162198
- raf1.S: (NF stage 26 to 32, RNA in situ) PMID:28634230
- idh2.L: (NF stage 29 and 30, RNA in situ) PMID:17651506
- fzd4.L: (NF stage 35 and 36, RNA in situ) PMID:22028899
- casz1.L: (NF stage 29 and 30 to 40, RNA in situ) PMID:18410736; (NF stage 35 and 36 to 46, RNA in situ) PMID:18410736; 2 more
- ephb3.L: (NF stage 33 and 34, RNA in situ) PMID:10603345
- cldn6.2.L: (NF stage 24, RNA in situ) PMID:12204251; (NF stage 13 to 44, RNA in situ) PMID:14516656
- tacc3.S: (NF stage 24, RNA in situ) PMID:12204251
- bnip3.L: (NF stage 33 and 34, RNA in situ) PMID:30311321
- ccdc88c.S: (NF stage 28, RNA in situ) PMID:16026968; (NF stage 22 to 44, RNA in situ) PMID:16026968
- btbd6.L: (NF stage 28, RNA in situ) PMID:18855900
- stat3.2.L: (NF stage 26 to 32, RNA in situ) PMID:28634230
- nf2.S: (NF stage 40, RNA in situ) PMID:26344136
- tmsb4x.L: (NF stage 33 and 34, RNA in situ) PMID:7955316
- ctnnd1.L: (NF stage 22 to 44, RNA in situ) PMID:15292404; (NF stage 29 and 30, RNA in situ) PMID:15292404; 1 more
- hes5.6.L: (NF stage 28, RNA in situ) PMID:27576864; (NF stage 24, RNA in situ) PMID:27576864; 1 more
- etv1.S: (NF stage 22, RNA in situ) PMID:10096064; (NF stage 23, RNA in situ) PMID:10096063; 5 more
- lrrc8a.L: (NF stage 33 and 34, RNA in situ) PMID:21282601
- insr.L: (NF stage 33 and 34, RNA in situ) PMID:24733901; (NF stage 37 and 38, RNA in situ) PMID:10446274; 1 more
- id2.L: (NF stage 37 and 38 to 39, RNA in situ) PMID:15242799
- foxf2.L (forkhead box F2 L homeolog): (NF stage 29 and 30, RNA in situ) PMID:20336609
- emx2.L: (NF stage 35 and 36 to 37/38, RNA in situ) PMID:25446275
- celsr1.S: (NF stage 25, RNA in situ) PMID:22028899; (NF stage 35 and 36, RNA in situ) PMID:22028899
- atrx.L: (NF stage 28 to 35/36, RNA in situ) PMID:14729263; (NF stage 29 and 30, RNA in situ) PMID:14729263
- eya2.S: (NF stage 24, RNA in situ) PMID:21089078; (NF stage 35 and 36, RNA in situ) PMID:21089078
- enpp6.L: (NF stage 28, RNA in situ) PMID:19598106
- atp1b3.L: (NF stage 25 to 35/36, RNA in situ) PMID:10753508; (NF stage 24 to 39, RNA in situ) PMID:11686233
- ccnb1.S: (NF stage 24, RNA in situ) PMID:12711547; (NF stage 35 and 36, RNA in situ) PMID:12711547
- slc19a2.S: (NF stage 35 and 36, RNA in situ) PMID:18492243
- bmal1.S: (NF stage 28, RNA in situ) PMID:18716681; (NF stage 32, RNA in situ) PMID:18716681
- akt2.L: (NF stage 26 to 32, RNA in situ) PMID:28634230
- ezr.L: (NF stage 32, RNA in situ) PMID:25516973
- ahr.L: (NF stage 26 to 32, RNA in situ) PMID:28634230
- mbd3.S: (NF stage 33 and 34, RNA in situ) PMID:15063177
- ephx2.L: (NF stage 29 and 30, RNA in situ) PMID:24681163
- plk4.L: (NF stage 1 to 35/36, RNA in situ) PMID:26150138
- rbbp4.L: (NF stage 33 and 34, RNA in situ) PMID:19877271; (NF stage 26, RNA in situ) PMID:19877271
- sox3.S: (NF stage 28 to 32, RNA in situ) PMID:17089409; (NF stage 28, RNA in situ) PMID:9739133; 7 more
- gnpat.S: (NF stage 37 and 38, RNA in situ) PMID:22564474; (NF stage 33 and 34, RNA in situ) PMID:22564474
- xpo1.S: (NF stage 26 to 32, RNA in situ) PMID:28634230
- foxk2.L: (NF stage 5 (16-cell) to 35/36, RNA in situ) PMID:14986136
- nme4.L (NME/NM23 nucleoside diphosphate kinase 4 L homeolog): (NF stage 32, RNA in situ) PMID:19123928; (NF stage 29 and 30, RNA in situ) PMID:19123928
- tgfbi.L: (NF stage 32, RNA in situ) PMID:37670778; (NF stage 33 and 34, RNA in situ) PMID:23246513
- cdh2.S: (NF stage 26 to 32, RNA in situ) PMID:28634230
- dek.L: (NF stage 26 to 32, RNA in situ) PMID:28634230
- aldoa.S: (NF stage 37 and 38, RNA in situ) PMID:11287212
- chd7.L: (NF stage 28 to 35/36, RNA in situ) PMID:14729263; (NF stage 28, RNA in situ) PMID:14729263
- dact4.L (dishevelled binding antagonist of beta catenin 4 L homeolog): (NF stage 24, RNA in situ) PMID:28348214
- twist1.L: (NF stage 26, RNA in situ) PMID:34161771
- c1h12orf43.L (chromosome 1 C12orf43 homolog L homeolog): (NF stage 35 and 36, RNA in situ) PMID:25157132; (NF stage 29 and 30, RNA in situ) PMID:25157132
- myod1.S: (NF stage 31, RNA in situ) PMID:11784034; (NF stage 32, RNA in situ) PMID:20692252
- hexim1.L: (NF stage 26 to 32, RNA in situ) PMID:28634230
- sema6a.S: (NF stage 28, RNA in situ) PMID:18985750; (NF stage 23 to 27, RNA in situ) PMID:18985750; 1 more
- sema6b.L: (NF stage 28 to 32, RNA in situ) PMID:18985750; (NF stage 32, RNA in situ) PMID:18985750; 1 more
- dlx2.L: (NF stage 33 and 34, RNA in situ) PMID:25446275; (NF stage 33 and 34 to 37/38, RNA in situ) PMID:25446275; 2 more
- svop.L: (NF stage 29 and 30, RNA in situ) PMID:16217738
- ntrk2.L: (NF stage 66, RNA in situ) PMID:9447914
- pcdh18.L: (NF stage 33 and 34, RNA in situ) PMID:20692252; (NF stage 25, RNA in situ) PMID:20692252
- gfi1.L: (NF stage 28, RNA in situ) PMID:27576864; (NF stage 32, RNA in situ) PMID:27576864; 1 more
- fzd1.L: (NF stage 25, RNA in situ) PMID:22028899; (NF stage 35 and 36, RNA in situ) PMID:22028899
- pou3f4.L: (NF stage 35 and 36, RNA in situ) PMID:20668882; (NF stage 33 and 34, RNA in situ) PMID:29877572; 2 more
- six1.L: (NF stage 28 to 33/34, RNA in situ) PMID:34414417; (NF stage 32 to 33/34, RNA in situ) PMID:15223346; 21 more
- hnrnpa1.S: (NF stage 32, RNA in situ) PMID:18521943
- srd5a3.L (steroid 5 alpha-reductase 3 L homeolog): (NF stage 33 and 34, RNA in situ) PMID:27373510
- hck.L: (NF stage 28 to 31, RNA in situ) PMID:19123139; (NF stage 28, RNA in situ) PMID:19123139
- tcea1.L: (NF stage 32, RNA in situ) PMID:20308572
- map3k20.L: (NF stage 41, RNA in situ) PMID:22764049; (NF stage 37 and 38, RNA in situ) PMID:22764049
- flot1.L: (NF stage 32 to 33/34, RNA in situ) PMID:15517583; (NF stage 31, RNA in situ) PMID:15517583; 1 more
- chd2.L: (NF stage 28 to 35/36, RNA in situ) PMID:14729263; (NF stage 35 and 36, RNA in situ) PMID:14729263
- hipk1.L: (NF stage 25 to 35/36, RNA in situ) PMID:19183803; (NF stage 35 and 36, RNA in situ) PMID:19183803
- irx1.L: (NF stage 35 and 36 to 37/38, RNA in situ) PMID:18715948; (NF stage 28, RNA in situ) PMID:27940157; 9 more
- ube2d4.L: (NF stage 35 and 36, RNA in situ) PMID:18021256; (NF stage 28, RNA in situ) PMID:18021256
- cap1.L: (NF stage 26 to 29/30, RNA in situ) PMID:11960715; (NF stage 26, RNA in situ) PMID:11960715
- celf2.L: (NF stage 35 and 36, RNA in situ) PMID:19757395
- cfi.L: (NF stage 28, RNA in situ) PMID:18956346
- tuba4a.L: (NF stage 47 to 48, RNA in situ) PMID:29218708
- pfdn6.S: (NF stage 27 to 29/30, RNA in situ) PMID:26009237; (NF stage 33 and 34 to 35/36, RNA in situ) PMID:26009237
- szl.L (sizzled L homeolog): (NF stage 29 and 30, RNA in situ) PMID:23213419
- id3.L (inhibitor of DNA binding 3, HLH protein L homeolog): (NF stage 26, RNA in situ) PMID:15893974; (NF stage 28, RNA in situ) PMID:7734394; 1 more
- tf.L: (NF stage 29 and 30 to 35/36, RNA in situ) PMID:11335125
- gipc2.S (GIPC PDZ domain containing family member 2 S homeolog): (NF stage 33 and 34, RNA in situ) PMID:16914488; (NF stage 26, RNA in situ) PMID:16914488
- foxb2.S: (NF stage 35 and 36, RNA in situ) PMID:12204271
- n4bp3.S: (NF stage 33 and 34, RNA in situ) PMID:24044555; (NF stage 28, RNA in situ) PMID:24044555; 3 more
- gskip.L: (NF stage 32, RNA in situ) PMID:24155242; (NF stage 35 and 36 to 37/38, RNA in situ) PMID:24155242
- rhob.S: (NF stage 33 and 34, RNA in situ) PMID:17049930
- six2.S: (NF stage 20, RNA in situ) PMID:11231090; (NF stage 35 and 36, RNA in situ) PMID:11231090; 2 more
- fgfr1.S (fibroblast growth factor receptor 1 S homeolog): (NF stage 29 and 30, RNA in situ) PMID:11836786
- spry2.S: (NF stage 32, RNA in situ) PMID:24823862; (tailbud stage, RNA in situ) PMID:15866160
- hoxc6.S (homeobox C6 S homeolog): (NF stage 33 and 34, RNA in situ) PMID:19235717
- tspan4.S: (NF stage 31, RNA in situ) PMID:22940433; (NF stage 25, RNA in situ) PMID:22940433
- tbx5.S: (NF stage 31 to 32, RNA in situ) PMID:16477648; (NF stage 33 and 34, RNA in situ) PMID:16477648; 2 more
- tmeff1.S: (NF stage 26, RNA in situ) PMID:12618130; (NF stage 26 to 28, RNA in situ) PMID:12618130
- fat1.L: (NF stage 27, RNA in situ) PMID:24801179
- snai1.S: (NF stage 29 and 30, RNA in situ) PMID:22691402
- sulf1.L: (NF stage 33 and 34, RNA in situ) PMID:19059363
- rfx1.L: (NF stage 26, RNA in situ) PMID:22227339; (NF stage 24, RNA in situ) PMID:22227339
- lmo2.S: (NF stage 33 and 34, RNA in situ) PMID:11493549
- shroom3.L: (NF stage 23 to 25, RNA in situ) PMID:17329357; (NF stage 20, RNA in situ) PMID:14680628
- nog2.L: (NF stage 25, RNA in situ) PMID:27389985
- ptk7.L: (NF stage 29 and 30, RNA in situ) PMID:7655077; (NF stage 28, RNA in situ) PMID:7655077
- cacna1g.L: (NF stage 40, RNA in situ) PMID:19795515; (NF stage 35 and 36 to 37/38, RNA in situ) PMID:19795515; 3 more
- sall4.L: (NF stage 28, RNA in situ) PMID:15844096
- ptprf.L: (NF stage 28, RNA in situ) PMID:10727868
- skp1.L: (NF stage 29 and 30, RNA in situ) PMID:17651506
- tubal3.L: (NF stage 47 to 48, RNA in situ) PMID:29218708
- sox13.S: (NF stage 32 to 35/36, RNA in situ) PMID:20308572
- dhfr.L: (NF stage 29 and 30, RNA in situ) PMID:26144049
- sox11.L: (NF stage 29 and 30, RNA in situ) PMID:15614765
- nefl.L: (NF stage 33 and 34 to 35/36, RNA in situ) PMID:10870090; (NF stage 66, RNA in situ) PMID:8989651
- foxi3.2.S (forkhead box I3, gene 2 S homeolog): (NF stage 33 and 34, RNA in situ) PMID:15744668
- ep300.L (E1A binding protein p300 L homeolog): (NF stage 24, RNA in situ) PMID:9838038
- snd1.S: (NF stage 26 to 32, RNA in situ) PMID:28634230
- spdl1.L: (NF stage 29 and 30, RNA in situ) PMID:15893974
- ammecr1.L: (NF stage 29 and 30, RNA in situ) PMID:15893974
- mxd3.L: (NF stage 29 and 30, RNA in situ) PMID:15973701
- msx2.L: (NF stage 33 and 34 to 37/38, RNA in situ) PMID:25446275
- irx2.L: (NF stage 26, RNA in situ) PMID:19268445; (NF stage 35 and 36 to 37/38, RNA in situ) PMID:18715948; 2 more
- nkx3-3.S: (NF stage 33 and 34, RNA in situ) PMID:25446275; (NF stage 41, RNA in situ) PMID:25446275
- st13.S: (NF stage 26 to 32, RNA in situ) PMID:28634230
- pqbp1.L: (NF stage 32, RNA in situ) PMID:25209246
- smarce1.L: (NF stage 24, RNA in situ) PMID:12128220; (NF stage 29 and 30, RNA in situ) PMID:12128220
- mief1.S: (NF stage 32, RNA in situ) PMID:24155242; (NF stage 35 and 36 to 37/38, RNA in situ) PMID:24155242
- lrpap1.L: (NF stage 35 and 36, RNA in situ) PMID:29877571; (NF stage 22, RNA in situ) PMID:29877571
- sipa1l3.L: (NF stage 29 and 30, RNA in situ) PMID:27993984; (NF stage 35 and 36, RNA in situ) PMID:27993984
- rb1.S: (NF stage 26 to 29/30, RNA in situ) PMID:17188261
- p2ry4.L: (NF stage 28, RNA in situ) PMID:30069871
- slc2a3.L: (unspecified stage, RNA in situ) PMID:18492243
- ranbp1.S: (NF stage 28, RNA in situ) PMID:10906471
- kcnk5.S: (NF stage 28, RNA in situ) PMID:21529371; (NF stage 25 to 28, RNA in situ) PMID:21529371
- sncb.L: (NF stage 32, RNA in situ) PMID:21761485; (NF stage 35 and 36, RNA in situ) PMID:21761485
- ets2.S: (NF stage 35 and 36 to 37/38, RNA in situ) PMID:9303349
- ccnd2.L: (NF stage 33 and 34, RNA in situ) PMID:12711547
- neurod1.S: (NF stage 26, RNA in situ) PMID:18571637
- pheta2.L: (NF stage 28, RNA in situ) PMID:19681139
- golm1.L: (NF stage 31, RNA in situ) PMID:22719994; (NF stage 25, RNA in situ) PMID:22719994; 1 more
- elmo1.L: (NF stage 32, RNA in situ) PMID:25516973
- mdk.L: (NF stage 28, RNA in situ) PMID:7677748
- tbx5.L: (NF stage 35 and 36, RNA in situ) PMID:30352852
- rarg.L: (NF stage 33 and 34, RNA in situ) PMID:27320915
- rrbp1.S: (NF stage 35 and 36, RNA in situ) PMID:28034797; (NF stage 32, RNA in situ) PMID:28034797; 1 more
- thbs3.L: (NF stage 40, RNA in situ) PMID:9566958
- dusp6.L: (NF stage 31, RNA in situ) PMID:8861094
- hoxb8.L: (NF stage 32, RNA in situ) PMID:21526205
- kazn.S: (NF stage 25 to 29/30, RNA in situ) PMID:22028074
- lamb1.S: (NF stage 32, RNA in situ) PMID:21526205
- sp5.S: (NF stage 32, RNA in situ) PMID:12049774
- tlx1.L: (NF stage 32, RNA in situ) PMID:27576864; (NF stage 29 and 30, RNA in situ) PMID:9915574; 3 more
- denr.L: (NF stage 35 and 36 to 37/38, RNA in situ) PMID:24155242; (NF stage 23 to 25, RNA in situ) PMID:24155242; 1 more
- tspan5.L: (NF stage 33 and 34, RNA in situ) PMID:22940433; (NF stage 37 and 38, RNA in situ) PMID:22940433
- enpp1.L (ectonucleotide pyrophosphatase/phosphodiesterase 1 L homeolog): (NF stage 28, RNA in situ) PMID:19598106; (NF stage 35 and 36, RNA in situ) PMID:19598106
- lrrn1.L: (NF stage 28, RNA in situ) PMID:15893974
- dll3.L: (NF stage 22, RNA in situ) PMID:16397897; (NF stage 25, RNA in situ) PMID:16397897
- vgll4.L: (NF stage 33 and 34, RNA in situ) PMID:20712000
- cd44.L (CD44 molecule (IN blood group) L homeolog): (NF stage 37 and 38, RNA in situ) PMID:16421194; (NF stage 32, RNA in situ) PMID:16421194
- myf6.L: (NF stage 31 to 32, RNA in situ) PMID:20209434
- hoxb5.S: (NF stage 31 to 32, RNA in situ) PMID:7813770; (NF stage 29 and 30, RNA in situ) PMID:28791673
- bdnf.L: (NF stage 66, RNA in situ) PMID:9447914; (NF stage 29 and 30, RNA in situ) PMID:17540021
- eya2.L: (NF stage 24, RNA in situ) PMID:21089078; (NF stage 28, RNA in situ) PMID:21089078
- pes1.S: (NF stage 29 and 30, RNA in situ) PMID:20503379
- otop3.L: (NF stage 32, RNA in situ) PMID:12711553
- tmem97.L: (NF stage 26 to 32, RNA in situ) PMID:28634230
- tbx2.L: (NF stage 18, RNA in situ) PMID:27343897; (NF stage 28, RNA in situ) PMID:10704879; 15 more
- irs1.L: (NF stage 35 and 36, RNA in situ) PMID:21574211; (NF stage 32, RNA in situ) PMID:21574211
- mkln1.L: (NF stage 33 and 34, RNA in situ) PMID:35543155
- mafb.S (v-maf avian musculoaponeurotic fibrosarcoma oncogene homolog B S homeolog): (NF stage 35 and 36, RNA in situ) PMID:21069826
- kras.L (KRAS proto-oncogene, GTPase L homeolog): (NF stage 26 to 32, RNA in situ) PMID:28634230
- aplnr.L: (NF stage 26, RNA in situ) PMID:18718762
- acvr1b.S: (NF stage 24, RNA in situ) PMID:15614766
- ror2.L: (NF stage 28, RNA in situ) PMID:21663658; (NF stage 35 and 36, RNA in situ) PMID:22028899
- msx1.S: (NF stage 35 and 36, RNA in situ) PMID:25446275; (NF stage 33 and 34, RNA in situ) PMID:25446275; 1 more
- dimt1.L: (NF stage 37 and 38, RNA in situ) PMID:15254896
- hspa9.L: (NF stage 35 and 36, RNA in situ) PMID:26335666; (NF stage 24, RNA in situ) PMID:26335666; 2 more
- pax8.L: (NF stage 20 to 21, RNA in situ) PMID:10491256; (NF stage 17, RNA in situ) PMID:18614163; 23 more
- isl1.S (ISL LIM homeobox 1 S homeolog): (NF stage 40, RNA in situ) PMID:20433948; (NF stage 40, RNA in situ) PMID:25616247
- snrnp27.S: (NF stage 28, RNA in situ) PMID:15977180
- kdm5b.L: (NF stage 26 to 32, RNA in situ) PMID:28634230
- aldh1a2.L: (NF stage 25, RNA in situ) PMID:11231062; (NF stage 32, RNA in situ) PMID:19141675; 8 more
- ccne1.S: (NF stage 33 and 34, RNA in situ) PMID:12711547
- ntrk1.L: (NF stage 28, RNA in situ) PMID:30917309
- tab3.L: (NF stage 35 and 36, RNA in situ) PMID:12403722
- fam222b.S (family with sequence similarity 222 member B S homeolog): (NF stage 32, RNA in situ) PMID:24155242; (NF stage 35 and 36 to 37/38, RNA in situ) PMID:24155242
- ankef1.L: (NF stage 28, RNA in situ) PMID:17475493
- shank2.L: (NF stage 23, RNA in situ) PMID:21445960; (NF stage 33 and 34, RNA in situ) PMID:21445960; 3 more
- ncor2.S: (NF stage 32, RNA in situ) PMID:16500640
- sncg.S: (NF stage 35 and 36, RNA in situ) PMID:21761485
- evl.L: (NF stage 35 and 36, RNA in situ) PMID:15661649; (NF stage 25 to 35/36, RNA in situ) PMID:17635997; 1 more
- matn1.L (matrilin 1 L homeolog): (NF stage 41, RNA in situ) PMID:22764049
- mat2a.L (methionine adenosyltransferase II, alpha L homeolog): (NF stage 10 to 44, RNA in situ) PMID:15465491; (NF stage 32, RNA in situ) PMID:15465491
- suz12.S: (NF stage 35 and 36, RNA in situ) PMID:25617436; (NF stage 33 and 34, RNA in situ) PMID:19877271; 1 more
- cbfb.S (core-binding factor subunit beta S homeolog): (NF stage 40, RNA in situ) PMID:20433948
- hmga2.L: (NF stage 32, RNA in situ) PMID:18425117; (NF stage 28, RNA in situ) PMID:26806704
- ints13.L: (NF stage 28, RNA in situ) PMID:36229431
- drg2.S: (NF stage 27, RNA in situ) PMID:14644502; (NF stage 32, RNA in situ) PMID:14644502
- efhc1.L: (NF stage 32, RNA in situ) PMID:26783883
- bmp2.S: (NF stage 32, RNA in situ) PMID:17294367
- cacna1b.S (calcium channel, voltage-dependent, N type, alpha 1B subunit S homeolog): (NF stage 35 and 36 to 37/38, RNA in situ) PMID:19795515
- fgfr4.S: (NF stage 29 and 30, RNA in situ) PMID:7655077
- cfp.L: (NF stage 33 and 34, RNA in situ) PMID:27389986; (NF stage 29 and 30, RNA in situ) PMID:18956346; 1 more
- sostdc1.S: (NF stage 35 and 36, RNA in situ) PMID:12900447
- cacna1d.L: (NF stage 24 to 26, RNA in situ) PMID:19795515; (NF stage 29 and 30 to 31, RNA in situ) PMID:19795515; 2 more
- foxf1.L: (NF stage 31, RNA in situ) PMID:10525191; (NF stage 28 to 29/30, RNA in situ) PMID:10525191; 2 more
- gata3.S: (NF stage 33 and 34, RNA in situ) PMID:10769228; (NF stage 35 and 36, RNA in situ) PMID:18715948
- irs1.S: (NF stage 33 and 34, RNA in situ) PMID:24733901
- prdm16.S: (NF stage 24, RNA in situ) PMID:16574097; (NF stage 32, RNA in situ) PMID:16574097; 1 more
- ezh2.L: (NF stage 33 and 34, RNA in situ) PMID:19877271; (NF stage 35 and 36, RNA in situ) PMID:25617436; 1 more
- lrp2.L: (NF stage 25, RNA in situ) PMID:33500317
- gbx2.S: (NF stage 22, RNA in situ) PMID:15930115
- trpm6.L: (NF stage 35 and 36, RNA in situ) PMID:29142255
- tbx1.S: (NF stage 26, RNA in situ) PMID:22354841; (NF stage 25 to 27, RNA in situ) PMID:20692252; 5 more
- dnah9.S: (NF stage 33 and 34, RNA in situ) PMID:19450574
- cnfn.L: (NF stage 24 to 33/34, RNA in situ) PMID:25403746
- ptprs.S: (NF stage 28, RNA in situ) PMID:10727868
- pcna.S: (NF stage 37 and 38, RNA in situ) PMID:25496965; (NF stage 37 and 38, RNA in situ) PMID:15533822
- klf15.L: (NF stage 35 and 36, RNA in situ) PMID:26198170
- wls.L: (NF stage 9 to 32, RNA in situ) PMID:19223472
- eif3c.L: (NF stage 26 to 32, RNA in situ) PMID:28634230
- erbb4.L: (NF stage 22 to 25, RNA in situ) PMID:16258939; (NF stage 27, RNA in situ) PMID:16258939
- tal1.S: (NF stage 33 and 34, RNA in situ) PMID:11493549
- azin2.S: (NF stage 33 and 34, RNA in situ) PMID:11287202; (NF stage 26 to 29/30, RNA in situ) PMID:11287202
- wnt4.L (Wnt family member 4 L homeolog): (NF stage 35 and 36, RNA in situ) PMID:9891877
- bmpr1a.L: (NF stage 32, RNA in situ) PMID:33149137
- dnaja4.2.S: (NF stage 24 to 33/34, RNA in situ) PMID:25403746
- n4bp3.L: (NF stage 32, RNA in situ) PMID:28104388; (NF stage 35 and 36, RNA in situ) PMID:28104388; 3 more
- flot1.S: (NF stage 33 and 34, RNA in situ) PMID:15517583
- mid1.L: (NF stage 32, RNA in situ) PMID:27555585; (NF stage 33 and 34, RNA in situ) PMID:27555585; 4 more
- pou3f2.L: (NF stage 35 and 36, RNA in situ) PMID:29877572; (NF stage 39, RNA in situ) PMID:29877572; 2 more
- src.S: (NF stage 28 to 31, RNA in situ) PMID:19123139; (NF stage 28, RNA in situ) PMID:19123139
- bmp15.L: (NF stage 28, RNA in situ) PMID:19553676
- chd6.L: (NF stage 28 to 35/36, RNA in situ) PMID:14729263; (NF stage 32, RNA in situ) PMID:14729263
- sox15.L: (NF stage 29 and 30, RNA in situ) PMID:15464588
- fzd3.L: (NF stage 28, RNA in situ) PMID:28427856; (NF stage 35 and 36, RNA in situ) PMID:22028899
- mid2.L: (NF stage 32, RNA in situ) PMID:20534674
- sox21.S: (NF stage 33 and 34, RNA in situ) PMID:18956331
- wbp2nl.L: (NF stage 35 and 36 to 37/38, RNA in situ) PMID:24155242; (NF stage 23 to 25, RNA in situ) PMID:24155242; 1 more
- smad1.L: (NF stage 10 to 26, RNA in situ) PMID:8756281; (NF stage 15 to 26, RNA in situ) PMID:8756281
- lhx1.L: (NF stage 35 and 36, RNA in situ) PMID:9891877; (NF stage 16, RNA in situ) PMID:18614163
- ptch1.L: (NF stage 35 and 36, RNA in situ) PMID:16687448
- ednra.S: (NF stage 35 and 36, RNA in situ) PMID:27677704
- gnas.S: (NF stage 35 and 36, RNA in situ) PMID:29530879
- usf2.S: (NF stage 33 and 34, RNA in situ) PMID:18585979; (NF stage 25, RNA in situ) PMID:18585979
- cdkn1a.L: (NF stage 26 to 32, RNA in situ) PMID:28634230
- tp53.L: (NF stage 26 to 32, RNA in situ) PMID:28634230
- spry4.L: (NF stage 32, RNA in situ) PMID:21062861; (NF stage 32, RNA in situ) PMID:24823862
